Feline leukemia provirus ftt: curated Gene Ontology annotations
Source: UniProt-GOA
Evidence codes: ISS sequence or structural similarity

DNA-binding transcription factor activity, RNA polymerase II-specific (molecular function, GO:0000981)
- MYC (Viral myc transforming protein): enables, ISS

E-box binding (molecular function, GO:0070888)
- MYC: enables, ISS

protein-containing complex binding (molecular function, GO:0044877)
- MYC: enables, ISS

DNA damage response (biological process, GO:0006974)
- MYC: involved in, ISS

chromatin remodeling (biological process, GO:0006338)
- MYC: involved in, ISS

chromosome organization (biological process, GO:0051276)
- MYC: involved in, ISS

negative regulation of cell division (biological process, GO:0051782)
- MYC: involved in, ISS

negative regulation of monocyte differentiation (biological process, GO:0045656)
- MYC: involved in, ISS

positive regulation of epithelial cell proliferation (biological process, GO:0050679)
- MYC: involved in, ISS

positive regulation of fibroblast proliferation (biological process, GO:0048146)
- MYC: involved in, ISS

positive regulation of transcription by RNA polymerase II (biological process, GO:0045944)
- MYC: involved in, ISS

regulation of telomere maintenance (biological process, GO:0032204)
- MYC: involved in, ISS
